Organism: Rattus norvegicus
Source: Gene Ontology annotations
Aspect: molecular function
Evidence codes: IDA direct assay; IEA electronic annotation; ISO sequence orthology

Genes annotated directly (1):
- Mchr1: enables, IDA PMID:12505154; IEA; ISO

GO term: melanin-concentrating hormone receptor activity
Combining with the cyclic peptide hormone melanin-concentrating hormone to initiate a change in cell activity.
Identifier: GO:0030273
Synonyms: MCH receptor
Parent terms: is a G protein-coupled receptor activity; is a protein-hormone receptor activity
